GO term: negative regulation of ferroptosis
Species: Xenopus laevis
Database: Gene Ontology annotations
Description: Any process that stops, prevents, or reduces the frequency, rate or extent of ferroptosis.
Identifier: GO:0110076
Parent terms: is a negative regulation of programmed cell death; is a regulation of ferroptosis
Regulates: negatively regulates ferroptosis
Aspect: biological process
Evidence codes: IEA electronic annotation; ISS sequence or structural similarity

Genes annotated directly (2):
- aifm2.S (AIF family member 2 S homeolog): acts upstream of or within, IEA
- fth1.S (ferritin, heavy polypeptide 1, gene 1 S homeolog): acts upstream of or within, ISS
